# CAMK4

Organism: Homo sapiens
Source: Harmonizome dataset Pathway Commons Protein-Protein Interactions
Set type: interacting protein
Association: protein-protein associations from low-throughput or high-throughput protein-protein interaction data
Measurement: association by data aggregation

calcium/calmodulin-dependent protein kinase IV. The product of this gene belongs to the serine/threonine protein kinase family, and to the Ca(2+)/calmodulin-dependent protein kinase subfamily. This enzyme is a multifunctional serine/threonine protein kinase with limited tissue distribution, that has been implicated in transcriptional regulation in lymphocytes, neurons and male germ cells. [provided by RefSeq, Jul 2008] (NCBI Entrez Gene Database, 814)

Genes (25):
CABIN1 CALM1 CAMK2A CAMKK1 CAMKK2 CREB1 CREBBP GAPDH HDAC4 HDAC5 HNRNPL HSP90AA1 HSP90AB1 NEDD4 NOS1 NOTCH1 PHB2 PLCG1 PLPP1 RBPJ RELA SRF STMN1 STRN3 UBC

Link: http://www.ncbi.nlm.nih.gov/gene/814
